HHLA1 (Homo sapiens): relations recorded in curated interaction databases

HHLA1 interacts with KIF23 (BioGRID) [PMID 31586073].